Organism: Homo sapiens
Source: miEAA, miRBase Seed family mature

microRNAs (2):
hsa-miR-3681-5p hsa-miR-6849-5p

microRNA set: AGUGGAU
